iModulon: NtrC-3 iModulon
Species: Escherichia coli K-12 MG1655
Database: iModulonDB, dataset modulome
Regulator: NtrC+RpoN
Function: Nitrogen assimilation, pyrimidine transport and catabolism
Category: Nitrogen Metabolism
Overlap with the known regulon: precision 87%, recall 41%
Method: independent component analysis of an RNA expression compendium
Expression variance explained: 0.31%

Member genes:
- glnK (b0450): nitrogen regulator GlnK [Transcription]
- amtB (b0451): ammonia/ammonium transporter [Inorganic ion transport and metabolism]
- rutG (b1006): pyrimidine:H(+) symporter [Nucleotide transport and metabolism]
- rutF (b1007): flavin reductase [Energy production and conversion]
- rutE (b1008): putative malonic semialdehyde reductase [Energy production and conversion]
- rutD (b1009): putative aminoacrylate hydrolase [Nucleotide transport and metabolism]
- rutC (b1010): putative aminoacrylate peracid reductase [Translation, ribosomal structure and biogenesis]
- rutB (b1011): peroxyureidoacrylate/ureidoacrylate amidohydrolase [Secondary metabolites biosynthesis, transport, and catabolism]
- rutA (b1012): pyrimidine oxygenase [Nucleotide transport and metabolism]
- ddpF (b1483): putative D,D-dipeptide ABC transporter ATP-binding subunit DdpF [Inorganic ion transport and metabolism]
- ddpD (b1484): putative D,D-dipeptide ABC transporter ATP-binding subunit DdpD [Inorganic ion transport and metabolism]
- ddpC (b1485): putative D,D-dipeptide ABC transporter membrane subunit DdpC [Amino acid transport and metabolism]
- ddpB (b1486): putative D,D-dipeptide ABC transporter membrane subunit DdpB [Amino acid transport and metabolism]
- ddpA (b1487): putative D,D-dipeptide ABC transporter periplasmic binding protein [Amino acid transport and metabolism]
- ddpX (b1488): D-alanyl-D-alanine dipeptidase [Cell wall/membrane/envelope biogenesis]
- astB (b1745): N-succinylarginine dihydrolase [Amino acid transport and metabolism]
- astD (b1746): aldehyde dehydrogenase [Energy production and conversion]
- cbl (b1987): DNA-binding transcriptional activator Cbl [Transcription]
- yqeB (b2875): XdhC-CoxI family protein YqeB [Post-translational modification, protein turnover,and chaperones]
- yqeC (b2876): uncharacterized protein YqeC [Cell wall/membrane/envelope biogenesis]
- yhdW (b3268): putative ABC transporter periplasmic binding protein YhdW
- yhdX (b3269): putative ABC transporter membrane subunit YhdX [Inorganic ion transport and metabolism]
- yhdY (b3270): putative ABC transporter membrane subunit YhdY [Inorganic ion transport and metabolism]
